# PMC4196925-pone.0109760.s005.xlsx-Supp Table 1 Genes In Immune mo-FOXP3 Mod FOXP3

Organism: Homo sapiens
Source: Enrichr library Rummagene transcription factors
Set type: gene sets mined from supplementary tables of open-access papers
Resource: https://rummagene.com/

Genes (73):
ACVR1C, ADTRP, ALS2CL, ANK3, AP3M2, AQP3, BAG3, CACNA1I, CASP6, CCR4, CD28, CD40LG, CD5, CEP170B, CFAP36, CTLA4, DBH, DGKA, EDAR, EPHX2, FBLN7, FBXL16, FBXL8, FHIT, FHL1,
FOXP3, GOLGA7B, GPA33, GPRC5B, GRPEL2, HAPLN3, HKDC1, HLF, ICOS, IL11RA, IL2RA, INPP4B, ISM1, KANK1, LRIG1, MAL, MB21D2, MDFIC, MFHAS1, MORC4, NEFL, NFRKB, NOS3, PLD6, PMEL,
PPP1R3F, RCAN3, RTKN2, SESN3, SLC22A17, SLC22A23, ST6GALNAC1, ST8SIA1, SUSD4, TBC1D4, TCEA3, TCF7, TESPA1, THEM4, TJP3, TNFRSF25, TRAT1, TRIM46, TSHZ2, TSPAN18, TTC39C, VSIG1, WNT7A

Study: PMC4196925
